# cellular response to calcium ion

Organism: Schizosaccharomyces pombe
Source: Gene Ontology annotations
Aspect: biological process
Evidence codes: IMP mutant phenotype

Any process that results in a change in state or activity of a cell (in terms of movement, secretion, enzyme production, gene expression, etc.) as a result of a calcium ion stimulus.

Genes annotated directly (6):
- rav2 (RAVE complex subunit Rav2): involved in, IMP PMID:18441123
- ckk2 (calcium/calmodulin-dependent (CaMKK) protein kinase kinase Ckk2/Ppk34): involved in, IMP PMID:25081204
- pps1 (CDP-diacylglycerol-serine O-phosphatidyltransferase Pps1): involved in, IMP PMID:38598031
- prz1 (calcineurin-responsive transcription factor Prz1): involved in, IMP PMID:25081204
- cmk1 (calcium/calmodulin-dependent protein kinase Cmk1): involved in, IMP PMID:25081204
- ppb1 (calcium-dependent serine/threonine protein phosphatase calcineurin catalytic subunit Ppb1): involved in, IMP PMID:25081204

Identifier: GO:0071277
Synonyms: cellular response to Ca2+ ion
Parent terms: is a response to calcium ion; is a cellular response to metal ion
